FLII
Homo sapiens, miEAA, miRTarBase mature

microRNAs (6):
hsa-let-7b-5p hsa-miR-124-3p hsa-miR-331-3p hsa-miR-423-3p hsa-miR-484 hsa-miR-96-5p
